Organism: Rattus norvegicus
Source: Gene Ontology annotations
Aspect: cellular component
Evidence codes: EXP inferred from experiment; IBA biological aspect of ancestor; IDA direct assay; IEA electronic annotation; IMP mutant phenotype; ISO sequence orthology; ISS sequence or structural similarity; TAS traceable author statement

Genes annotated directly (140):
- Abca1 (ATP binding cassette subfamily A member 1): located in, IDA PMID:28660384; ISO
- Abcc1 (ATP binding cassette subfamily C member 1): is active in, IBA | located in, IDA PMID:11804835; IDA PMID:17854063; IDA (part of choroid plexus epithelial cell) PMID:18619525; IDA (part of choroid plexus epithelial cell) PMID:21737571; 3 more | part of, IDA PMID:24130369
- Abcc3 (ATP binding cassette subfamily C member 3): is active in, IBA | located in, IDA PMID:11897632; IDA PMID:12909565; IEA; ISO
- Abcc4 (ATP binding cassette subfamily C member 4): is active in, IBA | located in, EXP PMID:12883481; IDA PMID:18619525; IDA (part of choroid plexus epithelial cell) PMID:18619525; IEA; 1 more
- Abcc5 (ATP binding cassette subfamily C member 5): is active in, IBA | located in, IDA (part of brain microvascular endothelial cell) PMID:18619525; ISS; IEA; ISO
- Abcc6 (ATP binding cassette subfamily C member 6): is active in, IBA | located in, EXP PMID:10692506; IDA PMID:28111129; IEA; ISO
- Adam9 (ADAM metallopeptidase domain 9): located in, IDA PMID:10752518
- Adora1 (adenosine A1 receptor): located in, IDA PMID:15024061
- Agtr1a (angiotensin II receptor, type 1a): located in, IDA PMID:12110004
- Akap5 (A-kinase anchoring protein 5): located in, IDA PMID:12826266
- Anxa1 (annexin A1): located in, ISS; IEA
- Ap2a1 (adaptor related protein complex 2 subunit alpha 1): located in, IDA PMID:12703553
- Aqp1 (aquaporin 1): located in, IDA PMID:11804854; IDA PMID:16133142; ISO
- Aqp2 (aquaporin 2): located in, IDA PMID:15579502; IDA PMID:17339611; EXP PMID:19794145; IEA
- Aqp3 (aquaporin 3 (Gill blood group)): is active in, IBA | located in, IDA PMID:7517548; IEA; ISO
- Aqp4 (aquaporin 4): is active in, IBA | located in, IDA PMID:12507761; IDA PMID:9875338; ISS; IEA; 1 more
- Aqp8 (aquaporin 8): located in, IDA PMID:11205061; IEA
- Aqp9 (aquaporin 9): is active in, IBA | located in, IDA PMID:11932260; ISS; IEA; ISO
- Arrb1 (arrestin, beta 1): located in, IDA PMID:16899567
- Arrb2 (arrestin, beta 2): located in, IDA PMID:16899567
- Atp1a1 (ATPase Na+/K+ transporting subunit alpha 1): located in, IMP PMID:16914892; IEA; ISO
- Atp1b1 (ATPase Na+/K+ transporting subunit beta 1): located in, IDA PMID:15327400; IEA; ISO
- Atp1b3 (ATPase Na+/K+ transporting subunit beta 3): located in, EXP PMID:14749213; IDA PMID:9950762; IEA
- Atp2b1: located in, IDA PMID:16803870; IEA; ISO
- Atp2b4: located in, IDA PMID:18057950
- Atp6v1b1 (ATPase H+ transporting V1 subunit B1): located in, IDA PMID:17959750; IDA PMID:9192637; IEA; ISO
- Atp7a (ATPase copper transporting alpha): located in, IDA PMID:16081413; ISO
- Atp7b (ATPase copper transporting beta): located in, IDA PMID:24614235; ISO
- C5ar1 (complement C5a receptor 1): is active in, IBA | located in, ISS; ISO
- Ca12 (carbonic anhydrase 12): located in, IDA PMID:12923247; IDA PMID:15928319
- Ca14 (carbonic anhydrase 14): located in, IDA PMID:15928319
- Ca2 (carbonic anhydrase 2): located in, IDA PMID:16575514
- Ca9 (carbonic anhydrase 9): located in, IDA PMID:9024293
- Cadm1 (cell adhesion molecule 1): located in, ISS; ISO
- Cask (calcium/calmodulin dependent serine protein kinase): is active in, IBA | located in, IDA PMID:10710551; IEA; ISO
- Casr (calcium-sensing receptor): located in, IDA PMID:22517767
- Cd38 (CD38 molecule): located in, IDA PMID:21784055
- Cd44 (CD44 molecule): is active in, IBA | located in, IDA PMID:16786159; ISO
- Cd46 (CD46 molecule): located in, IDA PMID:16425382
- Cdh17 (cadherin 17): located in, IDA PMID:8207063; ISO
- Cftr (CF transmembrane conductance regulator): is active in, IBA | located in, IDA PMID:16575514
- Clcnka (chloride voltage-gated channel Ka): located in, IDA PMID:7814604; ISS; IEA; ISO
- Cldn7 (claudin 7): located in, IDA PMID:23180307; IEA; ISO
- Cr1l (complement C3b/C4b receptor 1 like): is active in, ISO
- Cxadrl1 (coxsackie virus and adenovirus receptor-like 1): located in, IEA
- Dag1 (dystroglycan 1): located in, IDA PMID:11416038
- Ddr1 (discoidin domain receptor tyrosine kinase 1): located in, IDA PMID:15218324
- Dio1 (iodothyronine deiodinase 1): located in, EXP PMID:2040632; IEA
- Dlg1 (discs large MAGUK scaffold protein 1): is active in, IBA | located in, IDA PMID:11726633; EXP PMID:11865057; ISS; IEA; 1 more
- Egfr (epidermal growth factor receptor): located in, IDA PMID:15631999; IEA; ISO
- Entpd1 (ectonucleoside triphosphate diphosphohydrolase 1): located in, IDA PMID:11383876
- Erbb2 (erb-b2 receptor tyrosine kinase 2): located in, IDA PMID:15499570; ISO
- Ezr (ezrin): located in, IDA PMID:11726633
- Fxyd2 (FXYD domain-containing ion transport regulator 2): located in, IDA PMID:16757733
- Fxyd4 (FXYD domain-containing ion transport regulator 4): located in, IDA PMID:11181413; IEA
- Gm2a (ganglioside GM2 activator): located in, IDA PMID:10073593
- Grk2 (G protein-coupled receptor kinase 2): located in, IDA PMID:16899567
- Hcn1 (hyperpolarization-activated cyclic nucleotide-gated potassium channel 1): located in, IDA PMID:11675786
- Hcn4 (hyperpolarization activated cyclic nucleotide-gated potassium channel 4): located in, IDA PMID:11675786
- Heph (hephaestin): is active in, ISO | located in, ISS; IEA; ISO
- Hjv (hemojuvelin BMP co-receptor): located in, IDA PMID:16932966
- Hsp90aa1 (heat shock protein 90 alpha family class A member 1): located in, IDA PMID:15497505; IEA
- Hsp90ab1 (heat shock protein 90 alpha family class B member 1): located in, IDA PMID:15497505; IEA
- Hspa1a (heat shock protein family A (Hsp70) member 1A): located in, IDA PMID:16609151
- Hspa1b (heat shock protein family A (Hsp70) member 1B): located in, IDA PMID:16609151
- Kcnc2 (potassium voltage-gated channel subfamily C member 2): located in, IDA PMID:9307441; IEA
- Kcnj10 (potassium inwardly-rectifying channel, subfamily J, member 10): located in, IDA PMID:18303016; ISS; IEA; ISO
- Kcnj16 (potassium inwardly-rectifying channel, subfamily J, member 16): located in, IDA PMID:28931751; ISS; IEA; ISO
- Kcnn4 (potassium calcium-activated channel subfamily N member 4): located in, IDA PMID:12606302
- Kcnq1 (potassium voltage-gated channel subfamily Q member 1): located in, IDA PMID:15843438; IDA PMID:23529131; ISS; IEA; 1 more
- Lin7a (lin-7 cell polarity scaffold A): is active in, IBA | located in, IDA PMID:10710551; ISS; IEA; ISO
- Lin7c (lin-7 cell polarity scaffold C): located in, IEA
- Mpz (myelin protein zero): located in, IDA PMID:16788992
- Mttp (microsomal triglyceride transfer protein): is active in, IBA | located in, IDA PMID:11830580
- Myo1a (myosin IA): located in, ISS; ISO
- Myo1d (myosin ID): located in, IDA (part of intestinal villus) PMID:20089841; IEA; ISO
- P2ry1 (purinergic receptor P2Y1): located in, IDA PMID:11557527
- P2ry2 (purinergic receptor P2Y2): located in, IDA PMID:11557527
- P2ry4 (pyrimidinergic receptor P2Y4): located in, IDA PMID:11557527
- P2ry6 (pyrimidinergic receptor P2Y6): located in, IDA PMID:11557527
- Palm (paralemmin): located in, IDA PMID:16847661; IEA
- Pcmt1 (protein-L-isoaspartate (D-aspartate) O-methyltransferase 1): located in, IDA PMID:7639720
- Pdgfb (platelet derived growth factor subunit B): located in, IDA PMID:10550325
- Pianp (PILR alpha associated neural protein): located in, IDA PMID:20578158
- Prom2 (prominin 2): located in, IEA
- Pth1r (parathyroid hormone 1 receptor): located in, IDA PMID:12647298; IDA PMID:19608645
- Ptk2 (protein tyrosine kinase 2): located in, IDA PMID:17620366
- Rapgef4 (Rap guanine nucleotide exchange factor 4): located in, IDA PMID:18495799
- Rasgrf1 (RAS protein-specific guanine nucleotide-releasing factor 1): located in, IDA PMID:9232829
- Rhbg (Rh family B glycoprotein): located in, IDA PMID:12595489; IDA PMID:16144966; IDA PMID:20392801; ISS; 2 more
- Rhcg (Rh family, C glycoprotein): is active in, IBA | located in, IDA PMID:16144966; IDA PMID:16434569; IDA PMID:20392801; ISS; 1 more
- Slc10a1 (solute carrier family 10 member 1): is active in, IBA | located in, IDA PMID:15297262; IDA PMID:17082223
- Slc13a5 (solute carrier family 13 member 5): located in, IDA PMID:16973915
- Slc16a1 (solute carrier family 16 member 1): is active in, IBA | located in, IDA PMID:10564700; IDA (part of brain microvascular endothelial cell) PMID:18619525; IEA
- Slc16a10 (solute carrier family 16 member 10): is active in, IBA | located in, IDA PMID:11278508; IEA; ISO
- Slc16a12 (solute carrier family 16, member 12): located in, IDA PMID:34075817; IEA; ISO
- Slc16a6 (solute carrier family 16, member 6): located in, IDA PMID:35257743; IEA
- Slc16a7 (solute carrier family 16 member 7): is active in, IBA | located in, ISS; IEA
- Slc16a8 (solute carrier family 16 member 8): is active in, IBA | located in, EXP PMID:9841555; IEA; ISO
- Slc19a1 (solute carrier family 19 member 1): is active in, IBA | located in, IDA PMID:15846510; IDA PMID:19243012; IDA (part of epithelial cell of proximal tubule; part of epithelial cell of distal tubule; part of hepatocyte) PMID:21556118; IEA; 1 more
- Slc1a3 (solute carrier family 1 member 3): located in, IDA PMID:9219972
- Slc22a1 (solute carrier family 22 member 1): located in, IDA PMID:10997918; IDA PMID:11083459; IDA PMID:7990927; IDA PMID:9703985; 3 more
- Slc22a2 (solute carrier family 22 member 2): located in, IDA PMID:10997918; IDA PMID:11083459; IDA PMID:9808712; IEA
- Slc22a5 (solute carrier family 22 member 5): located in, IDA PMID:12080034
- Slc22a7 (solute carrier family 22 member 7): located in, IDA PMID:8056831; IEA; ISO
- Slc22a8 (solute carrier family 22 member 8): located in, IDA PMID:17971680; IDA (part of brain microvascular endothelial cell) PMID:18619525; IEA; ISO
- Slc26a1 (solute carrier family 26 member 1): located in, IDA PMID:16357056; EXP PMID:9689008; IEA; ISO
- Slc26a5 (solute carrier family 26 member 5): located in, IDA PMID:20525072; IEA; ISO
- Slc29a1 (solute carrier family 29 member 1): located in, IDA PMID:23639800; ISS; IEA; ISO
- Slc29a4 (solute carrier family 29 member 4): located in, IDA (part of brain microvascular endothelial cell; part of endothelial cell; part of brain) PMID:26376205; IEA; ISO
- Slc2a1 (solute carrier family 2 member 1): is active in, IBA | located in, IDA (part of brain microvascular endothelial cell) PMID:18619525; IEA; ISO
- Slc2a2 (solute carrier family 2 member 2): located in, IDA PMID:1468587
- Slc30a1 (solute carrier family 30 member 1): located in, EXP PMID:24951051; ISS; IEA; ISO
- Slc35g1 (solute carrier family 35, member G1): is active in, ISO | located in, IEA
- Slc38a3 (solute carrier family 38, member 3): located in, IDA PMID:15716335; IEA; ISO
- Slc40a1 (solute carrier family 40 member 1): is active in, IBA; ISO | located in, ISS; IEA; ISO
- Slc46a1 (solute carrier family 46 member 1): is active in, ISS; IEA; ISO | located in, ISS; IEA; ISO
- Slc4a1 (solute carrier family 4 member 1 (Diego blood group)): is active in, IBA | located in, IDA PMID:10600930; IDA PMID:16144966; IDA PMID:16352747; IDA PMID:17804457; 4 more
- Slc4a10 (solute carrier family 4 member 10): is active in, IBA | located in, EXP PMID:14592810; IDA PMID:18061361; IDA PMID:28280139; ISS; 2 more
- Slc4a11 (solute carrier family 4 member 11): is active in, IBA | located in, IDA (part of kidney loop of Henle thin descending limb epithelial cell; part of loop of Henle; part of kidney inner medulla collecting duct epithelial cell; part of inner medullary collecting duct) PMID:17715183; IEA; ISO
- Slc4a2 (solute carrier family 4 member 2): is active in, IBA | located in, IDA PMID:10600827; IDA PMID:14592810; EXP PMID:8141271; IEA; 1 more
- Slc4a4 (solute carrier family 4 member 4): is active in, IBA | located in, TAS PMID:9486238; ISS; IEA; ISO
- Slc4a5 (solute carrier family 4 member 5): is active in, IBA | located in, IDA PMID:15151908; IEA
- Slc4a7 (solute carrier family 4 member 7): is active in, IBA | located in, IDA PMID:10662737; IDA PMID:11053051; IDA PMID:14673192; IDA PMID:15075186; 5 more
- Slc4a8 (solute carrier family 4 member 8): is active in, IBA | located in, IDA PMID:18359573; EXP PMID:21195699; IEA; ISO
- Slc4a9 (solute carrier family 4 member 9): is active in, IBA | located in, IDA PMID:12225984; IEA; ISO
- Slc51a (solute carrier family 51 member A): is active in, ISO | located in, ISO
- Slc51b (SLC51 subunit beta): is active in, IBA | located in, IDA (part of intestinal villus of ileum) PMID:16317684; IEA; ISO
- Slc5a1 (solute carrier family 5 member 1): located in, TAS (part of acinar cell; part of submandibular gland) PMID:14986005
- Slc7a5 (solute carrier family 7 member 5): located in, IDA (part of choroid plexus epithelial cell) PMID:18619525
- Slc9a1 (solute carrier family 9 member A1): located in, IDA PMID:9438178; ISS; IEA; ISO
- Slc9a4 (solute carrier family 9 member A4): located in, IDA PMID:11553518; EXP PMID:9755122; IEA; ISO
- Slco1a1 (solute carrier organic anion transporter family, member 1a1): is active in, IBA | located in, IEA
- Slco1b2 (solute carrier organic anion transporter family member 1B2): is active in, IBA | located in, IDA PMID:15288467; IEA; ISO
- Slco1c1 (solute carrier organic anion transporter family, member 1c1): is active in, IBA | located in, IDA (part of choroid plexus epithelial cell) PMID:18687783; IEA; ISO
- Slco4c1 (solute carrier organic anion transporter family, member 4C1): is active in, IBA | located in, IDA PMID:14993604; IEA
- St14 (ST14 transmembrane serine protease matriptase): located in, IDA PMID:15669920
- Stx4 (syntaxin 4): located in, IDA PMID:14759605; ISO
- Stxbp3 (syntaxin binding protein 3): located in, IDA PMID:14759605
- Tgfbr1 (transforming growth factor, beta receptor 1): located in, IDA PMID:10590020

Genes annotated directly: is active in, IBA (17):
- Slco1a8 (solute carrier organic anion transporter family, member 1a8)
- Slco6b1 (solute carrier organic anion transporter family member 6B1)
- Slco1a5 (solute carrier organic anion transporter family, member 1A5)
- Slco1a4 (solute carrier organic anion transporter family, member 1a4)
- Slco1a6 (solute carrier organic anion transporter family, member 1a6)
- Lrrc7 (leucine rich repeat containing 7)
- Slco4a1 (solute carrier organic anion transporter family, member 4a1)
- Aqp10 (aquaporin 10)
- Slc16a5 (solute carrier family 16 member 5)
- Slco5a1 (solute carrier organic anion transporter family, member 5A1)
- Slco6c1 (solute carrier organic anion transporter family, member 6c1)
- Lrrc1 (leucine rich repeat containing 1)
- C5ar2 (complement C5a receptor 2)
- Aqp7 (aquaporin 7)
- Slco2a1 (solute carrier organic anion transporter family, member 2a1)
- Tacstd2 (tumor-associated calcium signal transducer 2)
- Slco6d1 (solute carrier organic anion transporter family, member 6d1)

Genes annotated directly: located in, ISO (70):
- Vamp8 (vesicle-associated membrane protein 8)
- Lrp1 (LDL receptor related protein 1)
- Tgfa (transforming growth factor alpha)
- Ndrg4 (NDRG family member 4)
- Wasf2 (WASP family member 2)
- Slc8a1 (solute carrier family 8 member A1)
- Slc52a2 (solute carrier family 52 member 2)
- Trpc4 (transient receptor potential cation channel, subfamily C, member 4)
- Cnnm4 (cyclin and CBS domain divalent metal cation transport mediator 4)
- B4galt1 (beta-1,4-galactosyltransferase 1)
- Best1 (bestrophin 1)
- Disp1 (dispatched RND transporter family member 1)
- Best2 (bestrophin 2)
- Slc47a1 (solute carrier family 47 member 1)
- Slc5a6 (solute carrier family 5 member 6)
- Gpihbp1 (glycosylphosphatidylinositol anchored high density lipoprotein binding protein 1)
- Cd300lg (Cd300 molecule-like family member G)
- Kcnj4 (potassium inwardly-rectifying channel, subfamily J, member 4)
- Ank3 (ankyrin 3)
- Anxa13 (annexin A13)
- Cav1 (caveolin 1)
- Itga6 (integrin subunit alpha 6)
- Cdh1 (cadherin 1)
- Ldlr (low density lipoprotein receptor)
- Msn (moesin)
- Erbb3 (erb-b2 receptor tyrosine kinase 3)
- Grin1 (glutamate ionotropic receptor NMDA type subunit 1)
- Slc41a1 (solute carrier family 41 member 1)
- Cdh2 (cadherin 2)
- Llgl1 (LLGL scribble cell polarity complex component 1)
- Cacna1b (calcium voltage-gated channel subunit alpha1 B)
- Cacna1d (calcium voltage-gated channel subunit alpha1 D)
- Slc7a1 (solute carrier family 7 member 1)
- Anxa2 (annexin A2)
- Cldn8 (claudin 8)
- Flot2 (flotillin 2)
- Map4k2 (mitogen activated protein kinase kinase kinase kinase 2)
- Atp6v0a4 (ATPase H+ transporting V0 subunit a4)
- Scrib (scribble planar cell polarity protein)
- Trpc1 (transient receptor potential cation channel, subfamily C, member 1)
- Slc22a30 (solute carrier family 22 member 30)
- Cdh16 (cadherin 16)
- Slc12a2 (solute carrier family 12 member 2)
- Atp12a (ATPase H+/K+ transporting non-gastric alpha2 subunit)
- Abca8 (ATP binding cassette subfamily A member 8)
- Slc6a6 (solute carrier family 6 member 6)
- Slc34a1 (solute carrier family 34 member 1)
- Tjp1 (tight junction protein 1)
- Tek (TEK receptor tyrosine kinase)
- Slc14a2 (solute carrier family 14 member 2)
- Ctnnb1 (catenin beta 1)
- Cacna1c (calcium voltage-gated channel subunit alpha1 C)
- Itga3 (integrin subunit alpha 3)
- Slc9b2 (solute carrier family 9 member B2)
- Scarb1 (scavenger receptor class B, member 1)
- Slc14a2_v3
- Epb41 (erythrocyte membrane protein band 4.1)
- Marveld2 (MARVEL domain containing 2)
- Stx2 (syntaxin 2)
- Ctnna2 (catenin alpha 2)
- Erbb4 (erb-b2 receptor tyrosine kinase 4)
- Spef1 (sperm flagellar and cilia associated 1)
- Frmpd2 (FERM and PDZ domain containing 2)
- Lpo (lactoperoxidase)
- Pdzd11 (PDZ domain containing 11)
- Cnnm2 (cyclin and CBS domain divalent metal cation transport mediator 2)
- Slc43a3 (solute carrier family 43, member 3)
- Slc13a3 (solute carrier family 13 member 3)
- Slc12a6 (solute carrier family 12, member 6)
- Slc22a22 (solute carrier family 22 member 22)

Genes annotated directly: located in, ISS; IEA; ISO (32):
Atp2c2, Slc31a1, Adcy8, Umod, Chrm3, Slc14a1, Fxyd5, Clcnkb, Sptbn4, Slc7a7, Atp2b2, Cd81, Enpp1, Mlc1, Bsg, Cldn1, Slc22a6, Slc6a12, Orai1, Clcn2, Slc6a13, Cd1d1, Dstyk, Otof, Ajap1,
Slc17a5, Slc39a8, Slc22a3, Aurka, Plpp3, Tshr, Sctr

Genes annotated directly: located in, IEA; ISO (38):
Abcc10, Alpk2, Ank2, Calhm1, Calhm3, Cldn19, Dsp, Eppk1, Flot1, Folr1, Ide, Iqgap1, Lepr, Lin7b, Nedd9, Nkd2, Nod1, Nod2, Pkd1, Rab17, S100g, Slc23a2, Slc26a11, Slc26a6, Slc26a7,
Slc2a9, Slc38a1, Slc39a14, Slc39a5, Slc43a2, Slc5a3, Slc6a9, Slc7a8, Slc8a2, Stk39, Tfrc, Tlr9, Vangl2

Genes annotated directly: is active in, IBA | located in, IEA; ISO (4):
- Cxadr (CXADR cell adhesion molecule)
- Erbin (erbb2 interacting protein)
- Ca11 (carbonic anhydrase 11)
- Hpgd (15-hydroxyprostaglandin dehydrogenase)

Genes annotated directly: is active in, IBA | located in, ISO (4):
Epcam, Numb, Vsig1, Slco2b1

Genes annotated directly: is active in, IBA | located in, ISS; IEA; ISO (6):
Slc29a2, Pdpn, Slc16a3, Bsnd, Slco3a1, Slc3a2

Shown not to apply (2):
- Abcb11 (ATP binding cassette subfamily B member 11): located in, IMP PMID:15121884
- Ca4 (carbonic anhydrase 4): located in, ISO

GO term: basolateral plasma membrane
The region of the plasma membrane that includes the basal end and sides of the cell. Often used in reference to animal polarized epithelial membranes, where the basal membrane is the part attached to the extracellular matrix, or in plant cells, where the basal membrane is defined with respect to the zygotic axis.
Identifier: GO:0016323
Parent terms: is a plasma membrane region; part of basal plasma membrane
